Organism: Homo sapiens
Source: ChEA3 tissue library, hematopoietic
Content: genes co-expressed with the factor in samples of this tissue

Co-expressed genes (300):
CNN2P9, AC006539.3, UBE2CP2, HSFY2, RP11-114H24.2, PARP6, RP11-218E15.1, ZNF875, RBM17P3, GOLGA6D, ETF1P1, NODAL, RBM17P2, ITGAD, TAS2R10, REEP1, RP1-48J14.1, NR5A2, IPPK, ABCA6, RP11-477G18.2, CHEK2P5, C12orf42, ASNSP4, RPL21P5,
USH2A, BTNL3, TAS2R13, CYP51A1P3, AC073987.2, TSPAN11, CDK10, AC112220.2, ADGRL4, LONRF3, ADGRF5, TEX14, RPL7P46, RP4-682C21.2, RP11-640N20.6, BUB1P1, AC090955.5, IQCB2P, CHEK2P4, RP11-1324A7.2, RNF19BPX, LYVE1, KRT18P35, NUP210P2, GIMAP6,
MTND1P32, IGHVIII-47-1, RP11-811O14.1, KPLCE, OR5G3, CTD-2538G9.3, CLCP1, KB-1433G4.1, TPRX1P1, GOLGA8G, DDX4, CEACAM7, RP11-672A2.7, VAMP4, AC108059.1, RP11-23A22.1, B3GNT2P1, TRBJ1-2, MTCO3P40, SEMA3A, FZD4, LL22NC03-84E4.8, RP11-281O15.2, ANKS1A, KRT17P4,
RPS12P15, RP11-640N20.8, DEFB115, AGFG2, RP11-536C10.26, RP1-137F1.3, UBE2FP3, IGLVV-66, RPL30P1, TMSB10P2, RP11-392C20.1, NHSL3, MTCO3P29, DNAH14, PSMG4, IGLVI-38, KCTD9P5, PGAM1P11, RP5-1106H14.1, MTATP6P29, DLC1, CYP4F36P, TRBV5-8, DEFB133, LIMCH1,
RP11-409O11.3, IFNWP5, RP11-403B2.10, WSB1, ATAD2B, PRICKLE2, ANKRD20A5P, AFAP1L2, TP53TG3C, RP11-359B20.5, RP11-114F3.5, IRAK4, AC136612.1, RP11-377D9.1, CEACAM1, TPRKBP1, RP11-443F16.1, RLIG1, RP11-136H13.2, TBPL1, DUSP15, SLC6A2, NAPB, NUDT7, CCK,
ENTHD1, NUP160, RP1-34B20.19, ANO5, OR6B3, RPL10P5, AC020983.5, ZNF510, RP11-1G11.2, OR7E108P, RPL17P43, LL0XNC01-37G1.2, KALRN, AP000647.3, FGF3, MUC17, ZSCAN5B, ZNF124, RP11-32P22.1, ROBO4, CTD-3105H18.5, EML6, SLC18B1, KDM4E, RP11-93K22.1,
RP11-448G4.2, RP11-177C12.1, XPNPEP2, RP11-363G10.3, CCDC178, PPFIA3, MED29, GTF2IP1, RP11-186O14.7, GOLGA6B, LMBRD2, POM121L1P, AC037459.4, BIRC6, RP11-24B13.2, PTTG1P1, RP11-366I13.3, ZNF420, ACACB, GPN2, PSMC6, OR52N4, PRAC1, AC009965.1, C7,
UBR2, GATB, SETP12, UBE2L5, TUBGCP3, TPTE2P5, RP11-45H22.1, GPR107, ALG10B, GALNT15, RP11-101E5.7, RP11-167N4.4, RAB15, FKBP4P6, ENO1P2, FHIP1B, AC003080.4, RP4-791C19.1, DAOA, KCNC4, RP11-751K21.1, CASP2, GAGE12B, GTF2IP20, KRT18P27,
GRAPL, MRPS22, RPSAP18, RHOU, CYYR1, GCNT2, SMIM12P1, ADGRF5P2, HIGD1AP11, TNNI3, RP11-642E20.2, HIGD1AP18, AC008171.1, TACR1, POLA1, CMBL, SORBS1, CDKL1, DGKZP1, LRRC37A6P, PACS2, ABCA10, SHC2, RP11-452G18.1, RP11-328L11.1,
EIF4EP5, MYL6P1, KLHDC9, OR1B1, PRAMEF33, TUBE1, XTBD1P1, CCDC121, ZNF595, MYOM1, PRR4, KIAA1755, RP11-124L9.2, ZNF891, ZNF723, VENTXP3, STX16, SNAI1P1, AIFM1P1, RP11-48L13.1, CCSER1, TSNAXIP1, CNTNAP3B, TP53TG3, AC144838.2,
PPIE, RP11-301G23.1, RP11-665C14.1, ZNF365, CTD-3193K9.1, RP11-415H23.4, KIF13A, AC021106.1, RP11-10F11.4, GOLGA6A, UBTFL11, SLCO5A1, CIBAR1P1, NRP2, SYBU, LY6H, VWA8P1, ZC3H8, FKBPL, SETP8, RP11-30K9.1, HOMER1, MIR1915HG, ZNF521, OR5AO1P,
TPTE2P4, NOS2P2, RP11-350E12.5, EPSTI1, GFRAL, PAGE5, INPP5E, DCDC2B, NQO2, MYLK3, NR2F1, CKMT2, CPE, PNPLA5, TMTC3, PCGF7P, LRRC61, RP11-557B9.1, LYSMD1, LTB4R, CTD-2587H24.4, DSCR8, PMPCAP1, RPL9P28, DSCR4

Transcription factor: ZNF717 (zinc finger protein 717)
